# Somatic Recombination of Immunoglobulin Genes Involved in Immune Response (GO:0002204)

Organism: Homo sapiens
Source: Enrichr library GO Biological Process 2026
Set type: genes annotated to a Gene Ontology biological process
Resource: http://www.geneontology.org/

Genes (11):
BATF, EXOSC6, LIG4, SANBR, RNF168, RNF8, MSH2, CD40LG, EXOSC3, MSH6, PCYT1A
